Organism: Homo sapiens
Source: Enrichr library DepMap WG CRISPR Screens Broad CellLines 2019
Set type: genes whose CRISPR knockout reduces the fitness of a cancer cell line
Resource: https://depmap.org/

Genes (267):
KCNA10, STT3A, GTF2F1, BTF3, ESPN, VPS45, TUBA4A, MXRA7, PPP1R14B, MRPL37, MIGA2, NDUFC2, NCOA4, TPM4, AMD1, RNH1, GLRX3, CCDC12, EFR3A, CALR, KMT2D, HK2, HNRNPCL1, ATP6V0D1, DCPS,
ARMC6, SET, SLC35G6, GPR137, SSB, SGPP1, ALG8, SDF2L1, GPR61, NDUFS8, TRNP1, PDCL, WDTC1, ASNS, SNAP29, RPE65, TADA1, KXD1, KLHL22, PNRC2, USP18, KRT17, EPC2, TBC1D28, PEX26,
LSM10, PIGS, EGLN1, ZACN, OXA1L, OST4, GTF2I, KIF18B, AHCYL1, KRTAP10-1, GDI2, JUNB, ELOVL1, TEKT2, RNASEH2A, RBM4, LYRM2, HAO2, PDZK1IP1, GSTM4, DPH2, TRAF2, ATP5PO, FOXL2, RPIA,
ARHGAP29, UBIAD1, FAHD2A, ATP5PB, SMARCA2, KRT79, EAF1, GSTM3, DPPA2, GSTM2, TRMT61A, SPTSSA, MAD2L1BP, KIF2C, TRIP13, TAF12, NDUFB3, BRIP1, ATP5MG, MARCHF5, PRPF39, TECR, MRPL24, ZDHHC8, EGFR,
REXO2, RBM18, ARF1, ACLY, MIMS1, KLHDC8A, TMEM127, APC, HS6ST1, ACACA, GTF2H2, RRAGC, TTC7A, LAMTOR1, ITGA3, ILK, DPM3, CNP, GATA3, RHEB, WDR83OS, DMRTA2, BLTP2, ATP5PF, ITIH4,
PYURF, YPEL1, DNM1, PPME1, CPAMD8, CS, WWTR1, TMEM167A, BRAT1, PPHLN1, DNAJB6, UCN, DDN, HSD11B1L, GCSH, ABT1, TM7SF2, PSMD9, OVGP1, EIF2AK4, PEF1, RPUSD4, CLK2, PRKCSH, RRAGA,
ISYNA1, TRIT1, STAMBP, FAM229A, ALG5, DERL1, KRTDAP, CAMLG, SPDYE1, KRT18, MBD3L2, TRIP6, FOSL1, BBLN, GGNBP2, NDUFA9, NDUFA5, EIPR1, SAFB, ALDH18A1, KDF1, OSBP, PITRM1, FASN, DPF2,
TAF3, NCDN, CTC1, ZPBP2, PCNX3, UTP6, PYGM, TWF1, XYLT2, NDUFB7, ASF1B, COQ5, PARD6B, ABHD17A, ASF1A, RAB36, CDC42SE1, PCSK9, VPS54, ZNF133, ELOF1, USP32, PRODH, SLC25A18, DOLPP1,
VPS4A, DGCR8, SPAG5, CYP4F2, FEM1A, CRIPT, ZNF74, TRNAU1AP, GTF3C3, COX19, TADA2B, VPS36, OR2A1, RAB10, DGCR6L, H2BC18, LPAR2, SLX9, SLC16A5, BET1, ALG6, HNRNPUL2, UBE2C, ALX3, GPX2,
ASB6, MPPE1, DDX19B, SLC25A1, PTAR1, LURAP1, SAP130, CERCAM, GPI, PRAMEF5, AAAS, SLC31A1, NDUFAF7, BECN1, PTDSS1, NSUN4, PAICS, H3-3B, NGDN, POLR1G, LINC02875, MYCBP, RBM33, NBPF15, KIAA1143,
ADAT3, CAND1, TRMT10C, CYFIP1, NDUFB2, POTEC, TAF6L, NDUFA3, NSRP1, MPHOSPH6, UPF3A, KPNA6, RFC1, ATP5F1A, USH1G, TRUB2, MTRNR2L1

Gene list: SF172
